Relations of Homo sapiens CHST10 in curated interaction databases, through Pathway Commons

CHST10 interacts with APOA2 (BioGRID) [PMID 33961781]; ASIC4 (IntAct/BioGRID) [PMID 28514442, 33961781]; B4GAT1 (IntAct/BioGRID) [PMID 28514442, 33961781]; C1QTNF7 (BioGRID) [PMID 33961781]; CD1E (BioGRID) [PMID 33961781]; CDH5 (BioGRID) [PMID 33961781]; CEACAM8 (BioGRID) [PMID 33961781]; CLEC12B (BioGRID) [PMID 33961781]; CTPS2 (BioGRID) [PMID 33961781]; DEFA1 (BioGRID) [PMID 33961781]; DEFA1B (BioGRID) [PMID 33961781]; DEFB109B (BioGRID) [PMID 33961781]; DNAJC25 (BioGRID) [PMID 33961781]; ECT2 (BioGRID) [PMID 22990118]; EDDM3B (BioGRID) [PMID 33961781]; ERLIN2 (BioGRID) [PMID 33961781]; FBXO2 (BioGRID) [PMID 33961781]; FBXO6 (BioGRID) [PMID 22268729]; HLA-DPB1 (BioGRID) [PMID 26186194]; HS6ST2 (BioGRID) [PMID 26186194]; HSF1 (IntAct/BioGRID) [PMID 21988832]; IL17RC (BioGRID) [PMID 33961781]; INS (BioGRID) [PMID 33961781]; INSL5 (IntAct/BioGRID) [PMID 28514442, 33961781]; KLK7 (BioGRID) [PMID 33961781].
CHST10 interacts with KLRC1 (BioGRID) [PMID 33961781]; LLCFC1 (BioGRID) [PMID 33961781]; LYZL2 (IntAct/BioGRID) [PMID 28514442, 33961781]; NPTX1 (IntAct/BioGRID) [PMID 26186194, 28514442]; NRG1 (BioGRID) [PMID 33961781]; PARL (IntAct/BioGRID) [PMID 26186194, 28514442, 33961781]; PATE1 (BioGRID) [PMID 33961781]; PDGFRA (BioGRID) [PMID 33961781]; POF1B (BioGRID) [PMID 33961781]; PON2 (IntAct/BioGRID) [PMID 26186194, 28514442, 33961781]; PPM1A (IntAct/BioGRID) [PMID 26186194, 28514442]; PPP2R5D (BioGRID) [PMID 33961781]; PTPRK (IntAct/BioGRID) [PMID 26186194, 28514442, 33961781]; RLN1 (BioGRID) [PMID 33961781]; SCGB1D1 (IntAct/BioGRID) [PMID 28514442, 33961781]; SCGB2A1 (BioGRID) [PMID 33961781]; SCGB2A2 (IntAct/BioGRID) [PMID 28514442, 33961781]; SERPINA1 (BioGRID) [PMID 33961781]; SERPINA12 (BioGRID) [PMID 33961781]; SERPINB13 (BioGRID) [PMID 33961781]; SERPINB2 (BioGRID) [PMID 33961781]; SERPINB7 (BioGRID) [PMID 33961781]; SGPP1 (IntAct/BioGRID) [PMID 26186194, 28514442]; SLC22A18 (IntAct/BioGRID) [PMID 28514442]; SLC25A24 (IntAct/BioGRID) [PMID 30021884].
CHST10 interacts with TIMP1 (BioGRID) [PMID 33961781]; TMEM25 (IntAct/BioGRID) [PMID 28514442, 33961781].